Organism: Homo sapiens
Source: MSigDB 2026.2.Hs, Reactome pathways

Members (24):
ALDH1A1, ALDH1A3, ANKRD30A, AREG, CD24, CD44, CDH1, EGF, ELF5, EPCAM, ERBB2, ESR1, ITGA6, ITGB1, KIT, KRT18, KRT19, KRT5, KRT8, MUC1, PGR, SLPI, TGFA, TP63

Set: REACTOME_DEVELOPMENTAL_LINEAGE_OF_MAMMARY_GLAND_LUMINAL_EPITHELIAL_CELLS
Developmental Lineage of Mammary Gland Luminal Epithelial Cells
Exact source: R-HSA-9927418
